# vacuolar sorting signal receptor activity

Organism: Arabidopsis thaliana
Source: Gene Ontology annotations
Aspect: molecular function
Evidence codes: IDA direct assay

Binding to a vacuolar sorting signal, a specific peptide sequence that acts as a signal to localize the protein within the vacuole.

Genes annotated directly (1):
- VSR1 (vacuolar sorting receptor homolog 1): enables, IDA PMID:10871276

Identifier: GO:0010209
Parent terms: is a cargo receptor activity
